Gene set: PMC6293255 F5
Species: Homo sapiens
Database: Enrichr library PFOCR Pathways 2023
Study: PMC6293255
Set type: genes read from a pathway figure of a published paper
Resource: https://pfocr.wikipathways.org/

Genes (13):
ATF3, SERPINB2, CCL2, PPARG, ESR1, TRP63, TP63, CERS4, CCL12, RAMP3, LUM, FOS, PLAUR
